# monoatomic ion channel activity

Organism: Danio rerio
Source: Gene Ontology annotations
Aspect: molecular function
Evidence codes: IDA direct assay; IEA electronic annotation; ISS sequence or structural similarity

Enables the facilitated diffusion of a monoatomic ion (by an energy-independent process) by passage through a transmembrane aqueous pore or channel without evidence for a carrier-mediated mechanism. May be either selective (it enables passage of a specific ion only) or non-selective (it enables passage of two or more ions of same charge but different size).

Genes annotated directly (3):
- tmem120aa (transmembrane protein 120Aa): enables, ISS
- trpm2 (transient receptor potential cation channel, subfamily M, member 2): enables, IDA (part of cyclic nucleotide-activated monoatomic ion channel activity) PMID:31844070; IEA
- calhm5.1 (calcium homeostasis modulator family member 5, tandem duplicate 1): enables, ISS

Genes annotated directly: enables, IEA (194):
cacna1aa, cacna1ab, cacna1ba, cacna1bb, cacna1c, cacna1da, cacna1db, cacna1ea, cacna1eb, cacna1fa, cacna1fb, cacna1g, cacna1ha, cacna1hb, cacna1ia, cacna1ib, cacna1sa, chrna1, chrna10a, chrna10b, chrna11, chrna2b, chrna3, chrna4a, chrna8,
chrna9a, chrna9b, chrnb1l, chrnb2, chrnb4, chrnb5a, chrnb5b, chrne, chrng, cnga1a, cnga1b, cnga2b, cnga3a, cnga3b, cnga4, cngb3.2, cngk, gabra1, gabra2a, gabra2b, gabra3, gabra5, gabra6a, gabra6b, gabrb1,
gabrb2a, gabrb2b, gabrb3, gabrb4, gabrd, gabrg1, gabrg2, gabrg3, gabrp, gabrr1, gabrr2a, gabrr2b, gabrr3b, gabrz, glra1, glra3, glra4a, glra4b, glrba, gria2a, gria2b, gria3a, gria3b, gria4b, grid1a,
grid1b, grid2, grik1a, grik1b, grik2, grik3, grik4, grik5, grik6, grin1a, grin1b, grin2aa, grin2ab, grin2ba, grin2bb, grin2ca, grin2cb, grin2da, grin2db, grin3a, grin3ba, grin3bb, hcn1, hcn2b, hcn3,
hcn4, hcn4l, hcn5, hcnl1, htr3a, hvcn1, itpr1a, itpr1b, itpr2, itpr3, kcna10a, kcna10b, kcna1a, kcna1b, kcna2a, kcna2b, kcna3a, kcna3b, kcna4, kcna5, kcna7, kcnb1, kcnb2a, kcnb2b, kcnc1b,
kcnc3a, kcnc3b, kcnd1, kcnd2, kcnd3, kcnf1b, kcng2, kcng3, kcng4a, kcng4b, kcnh1a, kcnh1b, kcnh2a, kcnh2b, kcnh3, kcnh4b, kcnh5b, kcnh7a, kcnh7b, kcnh8, kcnma1a, kcnma1b, kcnq1.1, kcnq1.2, kcnq2a,
kcnq2b, kcnq3, kcnq4, kcnq5a, kcnq5b, kcnv1, kcnv2a, kcnv2b, nalcn, p2rx3a, p2rx3b, p2rx4a, pycr1a, ryr1a, ryr1b, ryr2a, ryr2b, ryr3, scn12aa, scn1lab, scn4aa, scn4ab, scn8aa, scn8ab, si:ch211-251b21.1,
si:ch211-264f5.8, si:ch73-193i2.2, si:ch73-334d15.4, si:dkey-43k4.5, si:rp71-39b20.4, tpcn1, trpc4a, trpc5a, trpc5b, trpm1a, trpm1b, trpm3, trpm4a, trpm4b.1, trpm5, trpm7, trpv1, trpv4, trpv6

Shown not to apply (1):
- tmem120b (transmembrane protein 120B): enables, ISS

Further genes annotated to more specific terms (169):
kcnj1a.1, kcnn2, gphra, cacnb2b, cacng7a, piezo2a, slc17a8, kcnk3a, pkd1l3, kcnk5a, calhm3, kcnk1b, trpc6b, mcoln1a, tmbim4, tmem38a, kcnab2a, lrrc8ab, pkd1a, pkd2, kcnj1a.2, cngb1a, kcnk3b, kcnj2b, abcc9,
asic1b, ttyh3a, tmbim1a, best4, best1, kcnk9, tmc1, asic1c, tmem63bb, cacng1b, slc24a4a, piezo2b, abcc4, sting1, mfsd8, kcnab1b, kcnj5, orai2, clcc1, kcnk12, tmem63ba, kcnj14, pacc1, kcnk4a, snap25b,
slc24a1, kcnab1a, ttyh2l, vdac3, grinab, atp5f1c, cachd1, kcnj3a, trpc7a, asic4b, cacng8a, gjd2b, calhm2.2, clcn5b, si:dkey-21c1.4, slc17a6a, ano6, calhm1b, kcnk2b, best2, kcnj19a, orai1b, trpc3, slc24a2b, ttyh3b,
cacng5a, kcnn4, pkd1b, asic1a, lrrc8c, ano2b, kcnk15, cacng4b, kcnk7, kcnj10b, kcnk6, kcnj12b, kcnn3, p2rx5, trpc2a, mcoln3a, cacnb3a, kcnk20, mcoln3b, cacng2b, tmc5, clcn6, kcnj19b, kcnj16a, piezo1,
snap25a, kcnj10a, kcnj1a.4, kcnk10b, cacng3b, ano2a, clcn2b, si:ch211-284o19.8, kcnj6, zgc:110410, kcnj4, lrrc8da, otop2, s100p, cacna2d2b, cacnb1, tmc2a, asic2, kcnj12a, cacng6b, kcnj15, kcnn1b, kcnj1a.6, asic4a, atp5mf,
kcnj3b, clcn1a, p2rx8, kcnn1a, atp5f1e, trpc4b, cacna2d3a, cacng8b, trpc6a, tmem63c, mcoln1b, kcnab2b, si:zfos-323e3.4, pkd2l1, slc24a3, ttyh2, tmbim6, clic6, kcnk4b, clcn3, tmem175, ano10a, kcnj20, otop1, ttyh1,
faim2b, tmco1, si:dkeyp-122a9.2, cngb3.1, kcne4, clic2, trpc7b, mcu, clcn5a, tmc2b, kcnk12l, kcnj9, cftr, slc17a6b, kcnj1a.3, kcnmb3, cacnb2a, cacnb3b, slc24a4b

Identifier: GO:0005216
Parent terms: is a monoatomic ion transmembrane transporter activity; is a channel activity
Child terms with annotated genes: voltage-gated monoatomic ion channel activity (154); monoatomic anion channel activity (48); monoatomic cation channel activity (270); mechanosensitive monoatomic ion channel activity (8); ligand-gated monoatomic ion channel activity (160)
